GO term: dolichyl-phosphate beta-D-mannosyltransferase activity
Species: Arabidopsis thaliana
Database: Gene Ontology annotations
Description: Catalysis of the reaction: GDP-mannose + dolichyl phosphate = GDP + dolichyl D-mannosyl phosphate.
Identifier: GO:0004582
Synonyms: dolichol-phosphate-mannose synthase activity; DPM synthase activity
Parent terms: is a mannosyltransferase activity
Aspect: molecular function
Evidence codes: IDA direct assay; IEA electronic annotation

Genes annotated directly (3):
- DPMS1 (Nucleotide-diphospho-sugar transferases superfamily protein): contributes to, IDA PMID:21558543 | enables, IEA
- DPMS2 (dolichol phosphate-mannose biosynthesis regulatory protein-like protein): contributes to, IDA PMID:21558543
- DPMS3 (dolichol-phosphate mannosyltransferase-like protein): contributes to, IDA PMID:21558543
